Organism: Homo sapiens
Source: miEAA, miRTarBase mature

microRNAs (3):
hsa-miR-124-3p, hsa-miR-122-5p, hsa-let-7a-5p

microRNA set: MAPK11
